Phenotype: neural crest cell migration
Species: Danio rerio
Database: ZFIN single-gene phenotypes, by affected structure or process
Description: The characteristic movement of cells from the dorsal ridge of the neural tube to a variety of locations in a vertebrate embryo.
Identifier: GO:0001755
Parent terms: is a mesenchymal cell migration; part of neural crest cell development
Child terms with annotated genes: neural crest cell migration involved in heart formation (2); trunk neural crest cell migration (8); neural crest cell migration involved in autonomic nervous system development (4)
Aspect: biological process

Genes whose perturbation gives this phenotype (71):
- mir1-1 (microRNA 1-1): (decreased process quality) mir1-1<zf3464/zf3464> (TU) ZDB-PUB-210309-7
- nusap1 (nucleolar and spindle associated protein 1): (disrupted) AB + MO1-nusap1 ZDB-PUB-110110-20
- hand2 (heart and neural crest derivatives expressed 2): (disrupted) WT + MO2-hand2 ZDB-PUB-080429-9
- tdgf1 (teratocarcinoma-derived growth factor 1): (disrupted) tdgf1<unspecified/unspecified> ZDB-PUB-001017-2
- prickle1a (prickle homolog 1a): (disrupted) prickle1a<ch105/ch105>; vu234Tg ZDB-PUB-190206-15
- colec11 (collectin subfamily member 11): (process quality) WT + MO1-colec11 + MO2-colec11 ZDB-PUB-110131-7; (process quality) ba2Tg + MO1-colec11 + MO2-colec11 ZDB-PUB-110131-7
- radil (Ras association and DIL domains): (disrupted) WT + MO1-radil ZDB-PUB-070827-2
- fto (FTO alpha-ketoglutarate dependent dioxygenase): (disrupted) AB/TL + MO1-fto ZDB-PUB-140415-24
- pbx4 (pre-B-cell leukemia transcription factor 4): (disrupted) pbx4<b557/b557> ZDB-PUB-050513-3
- adarb1a (adenosine deaminase RNA specific B1a): (process quality) WT + MO1-adarb1a ZDB-PUB-140514-8; (process quality) WT + MO2-adarb1a ZDB-PUB-140514-8
- mir140 (microRNA 140): (disrupted) ba2Tg/+ + MO1-mir140 ZDB-PUB-080227-18
- dmxl2 (Dmx like 2): (decreased rate) ir937Tg + MO1-dmxl2 + MO1-tp53 ZDB-PUB-140513-29; (disrupted) ir937Tg + MO1-dmxl2 + MO1-tp53 ZDB-PUB-140513-29; (disrupted) ir937Tg + MO1-tp53 + MO2-dmxl2 ZDB-PUB-140513-29; 4 more
- wnt9a (wingless-type MMTV integration site family, member 9A): (disrupted) zf220Tg + MO1-wnt9a (TU) ZDB-PUB-101201-5
- lbh (LBH regulator of WNT signaling pathway): (process quality) ir937Tg + MO2-lbh ZDB-PUB-140923-26; (decreased process quality) ir937Tg + MO2-lbh ZDB-PUB-140923-26
- plod3 (procollagen-lysine, 2-oxoglutarate 5-dioxygenase 3): (process quality) plod3<tv205a/tv205a> ZDB-PUB-130201-27; (process quality) plod3<tv205a/tv205a>; ml2Tg; vu234Tg ZDB-PUB-130201-27
- prickle1b (prickle homolog 1b): (disrupted) prickle1b<fh122>; vu234Tg ZDB-PUB-190206-15
- disc1 (DISC1 scaffold protein): (disrupted) ba2Tg/+ + MO3-disc1 ZDB-PUB-090706-20; (disrupted) WT + MO3-disc1 ZDB-PUB-090706-20; (disrupted) WT + MO4-disc1 ZDB-PUB-090706-20
- chd7 (chromodomain helicase DNA binding protein 7): (disrupted) TU + MO8-chd7 ZDB-PUB-160716-5; (delayed) TU + MO8-chd7 ZDB-PUB-160716-5; (disrupted) y1Tg + MO1-chd7 ZDB-PUB-120301-9; 1 more
- optn (optineurin): (process quality) optn<sa143/sa143>; ir937Tg ZDB-PUB-141021-3
- nrarpa (NOTCH regulated ankyrin repeat protein a): (disrupted) WT + MO1-nrarpa ZDB-PUB-051019-12
- wdr11 (WD repeat domain 11): (disrupted) AB/TL + MO1-wdr11 ZDB-PUB-171222-2; (disrupted) AB/TL + MO2-wdr11 ZDB-PUB-171222-2
- masp1 (MBL associated serine protease 1): (process quality) ba2Tg + MO1-masp1 + MO2-masp1 ZDB-PUB-110131-7; (process quality) WT + MO1-masp1 + MO2-masp1 ZDB-PUB-110131-7
- specc1 (sperm antigen with calponin homology and coiled-coil domains 1): (process quality) WT + MO1-specc1 ZDB-PUB-110629-38
- rax (retina and anterior neural fold homeobox): (disrupted) rx3<s399/s399> ZDB-PUB-080527-17; (disrupted) rx3<s399/s399>; ba2Tg ZDB-PUB-080527-17
- glrx2 (glutaredoxin 2): (process quality) WT + MO1-glrx2 ZDB-PUB-140620-7
- reck (reversion-inducing-cysteine-rich protein with kazal motifs): (increased rate) w18Tg + MO1-reck ZDB-PUB-120203-2; (decreased rate) w18Tg; w69Tg + MO1-reck ZDB-PUB-120203-2
- hif1ab (hypoxia inducible factor 1 subunit alpha b): (decreased process quality) WT + MO3-hif1ab ZDB-PUB-130708-3; (decreased occurrence) ba2Tg + MO4-hif1ab ZDB-PUB-180722-24
- pdgfaa (platelet-derived growth factor alpha polypeptide a): (decreased occurrence) ba2Tg + MO2-pdgfaa ZDB-PUB-180722-24; (disrupted) ba2Tg/+ + MO1-pdgfaa ZDB-PUB-080227-18
- cxcr4b (C-X-C motif chemokine receptor 4b): (decreased occurrence) cxcr4b<t26035/t26035>; zf106Tg ZDB-PUB-150515-7
- med13b (mediator complex subunit 13b): (decreased process quality) AB + MO2-med13b ZDB-PUB-140820-1
- ptpn11a (protein tyrosine phosphatase non-receptor type 11a): (delayed) WT + MO3-ptpn11a ZDB-PUB-100525-19; (process quality) WT + MO4-ptpn11a ZDB-PUB-100525-19; (process quality) WT + MO3-ptpn11a ZDB-PUB-100525-19; 1 more
- pnn (pinin, desmosome associated protein): (disrupted) WT + MO1-pnn ZDB-PUB-120727-18; (disrupted) WT + MO2-pnn ZDB-PUB-120727-18
- ocrl (OCRL inositol polyphosphate-5-phosphatase): (disrupted) ba2Tg + MO3-ocrl ZDB-PUB-120111-34
- foxi1 (forkhead box i1): (process quality) foxi1<hi3747Tg> ZDB-PUB-030425-24
- fosab (Fos proto-oncogene, AP-1 transcription factor subunit b): (disrupted) ba2Tg + CRISPR1-fosab + CRISPR2-fosab ZDB-PUB-230904-62; (disrupted) ba2Tg + MO2-fosab ZDB-PUB-230904-62
- fscn1a (fascin actin-bundling protein 1a): (decreased occurrence) fscn1a<ioz100/ioz100> ZDB-PUB-160823-6; (decreased occurrence) TU + MO1-fscn1a ZDB-PUB-160823-6
- ovol1a (ovo-like zinc finger 1a): (disrupted) WT + MO2-ovol1a ZDB-PUB-100518-8
- arl6ip1 (ARL6 interacting reticulophagy regulator 1): (process quality) AB + MO1-arl6ip1 ZDB-PUB-120326-14; (process quality) AB + MO1-arl6ip1 + MO4-tp53 ZDB-PUB-120326-14
- pax3a (paired box 3a): (disrupted) WT + MO3-pax3a ZDB-PUB-080422-3
- fbxo5 (F-box protein 5): (disrupted) fbxo5<x1/x1> ZDB-PUB-130514-1
- faf1 (Fas associated factor 1): (disrupted) y1Tg + MO2-faf1 + MO5-tp53 ZDB-PUB-110214-3; (disrupted) y1Tg + MO1-faf1 + MO5-tp53 ZDB-PUB-110214-3
- gria2a (glutamate ionotropic receptor AMPA type subunit 2a): (process quality) WT + MO1-gria2a ZDB-PUB-140514-8
- cxcl12a (C-X-C motif chemokine ligand 12a): (decreased occurrence) cxcl12a<t30516/t30516>; zf106Tg ZDB-PUB-150515-7
- mitfa (melanocyte inducing transcription factor a): (decreased process quality) mitfa<w2/w2> (AB) ZDB-PUB-990823-5
- cdx4 (caudal type homeobox 4): (onset quality) cdx4<ch107/ch107>; vu234Tg/vu234Tg ZDB-PUB-210815-1
- alx1 (ALX homeobox 1): (decreased process quality) WT + MO1-alx1 ZDB-PUB-121019-16; (decreased process quality) ba2Tg + MO1-alx1 ZDB-PUB-121019-16
- pnpo (pyridoxamine 5'-phosphate oxidase): (disrupted) nz4Tg + MO1-pnpo ZDB-PUB-191017-6
- mmp17b (matrix metallopeptidase 17b): (disrupted) AB/TU + MO2-mmp17b ZDB-PUB-131112-3; (disrupted) AB/TU + MO1-mmp17b ZDB-PUB-131112-3
- sdc4 (syndecan 4): (disrupted) WT + MO1-sdc4 ZDB-PUB-080415-10
- zic2a (zic family member 2 (odd-paired homolog, Drosophila), a): (decreased process quality) WT + MO3-zic2a ZDB-PUB-130610-54
- crispld2 (cysteine rich secretory protein LCCL domain containing 2): (process quality) ba2Tg + MO3-crispld2 ZDB-PUB-150825-57
- rcc2 (regulator of chromosome condensation 2): (process quality) y1Tg + MO1-rcc2 ZDB-PUB-140731-3
- atp6v0a1a (ATPase H+ transporting V0 subunit a1a): (process quality) ir937Tg + MO1-tp53 + MO2-atp6v0a1a ZDB-PUB-140513-29; (disrupted) ir937Tg + MO1-tp53 + MO2-atp6v0a1a ZDB-PUB-140513-29; (decreased rate) ir937Tg + MO1-tp53 + MO2-atp6v0a1a ZDB-PUB-140513-29
- lef1 (lymphoid enhancer binding factor 1): (disrupted) WT + MO1-lef1 ZDB-PUB-051019-12
- olfm2a (olfactomedin 2a): (disrupted) WT + MO2-olfm2a ZDB-PUB-071129-2
- coro1ca (coronin 1Ca): (process quality) y1Tg + MO1-coro1ca ZDB-PUB-140731-3
- pard3ab (par-3 family cell polarity regulator alpha, b): (decreased process quality) ba2Tg + MO1-pard3ab ZDB-PUB-131122-10; (process quality) ba2Tg + MO1-pard3ab ZDB-PUB-131122-10
- fut8a (fucosyltransferase 8a (alpha (1,6) fucosyltransferase)): (delayed) AB + MO1-fut8a ZDB-PUB-101115-20
- zeb2b (zinc finger E-box binding homeobox 2b): (disrupted) ba2Tg + MO5-zeb2b ZDB-PUB-130322-38
- pak1 (p21 protein (Cdc42/Rac)-activated kinase 1): (process quality) WT + MO2-pak1 ZDB-PUB-140516-11
- erbb3b (erb-b2 receptor tyrosine kinase 3b): (disrupted) erbb3b<st48/st48> ZDB-PUB-080707-10; (disrupted) erbb3b<wpr2e2/wpr2e2> ZDB-PUB-080602-12; (disrupted) erbb3b<st48/st48>; ba2Tg/+ ZDB-PUB-080707-10
- ttc8 (tetratricopeptide repeat domain 8): (disrupted) ba2Tg + MO3-ttc8 ZDB-PUB-080501-6
- sh3pxd2aa (SH3 and PX domains 2Aa): (decreased occurrence) vu234Tg + MO1-sh3pxd2aa ZDB-PUB-110803-32
- ip6k2a (inositol hexakisphosphate kinase 2a): (disrupted) vu234Tg + MO1-ip6k2a ZDB-PUB-101101-11; (decreased rate) vu234Tg + MO1-ip6k2a ZDB-PUB-101101-11; (disrupted) WT + MO1-ip6k2a ZDB-PUB-101101-11
- capzb (capping actin protein of muscle Z-line subunit beta): (process quality) capzb<hi1858bTg/hi1858bTg>; zf393Tg ZDB-PUB-160114-5
- col18a1a (collagen type XVIII alpha 1 chain a): (process quality) WT + MO1-col18a1a + MO2-col18a1a ZDB-PUB-130201-27
- sox32 (SRY-box transcription factor 32): (disrupted) WT + MO2-sox32 ZDB-PUB-080429-9
- pdgfra (platelet-derived growth factor receptor, alpha polypeptide): (disrupted) pdgfra<b1059/b1059>; ba2Tg/+ ZDB-PUB-080227-18
- dhrs9 (dehydrogenase/reductase 9): (process quality) AB + MO1-dhrs9 ZDB-PUB-130309-4
- zic2b (zic family member 2 (odd-paired homolog, Drosophila) b): (decreased process quality) WT + MO2-zic2b ZDB-PUB-130610-54
- hdac4 (histone deacetylase 4): (disrupted) ba2Tg + MO1-hdac4 + MO2-hdac4 ZDB-PUB-120611-1

Further genes annotated to more specific terms (9):
ret sox10 lbx2 kitlga bmp2b meis3 notch1a erbb2 tfap2a
